Organism: Homo sapiens
Source: ChEA3 tissue library, ovary
Content: genes co-expressed with the factor in samples of this tissue

Co-expressed genes (300):
RP11-1217F2.1, SETP8, PHB1P18, BCRP4, OR7A15P, RP11-63E16.1, AQP8, RP11-61D1.3, OR2B11, TSSK1A, AC096582.8, RP11-307N16.7, RP13-128O4.3, JADE3, RP11-666F17.2, CYP4F23P, RP11-231C14.6, SPDYE5, OR7E38P, TRPM5, SLC6A17, AP000350.10, SOD3, TMEM74, DDTP1,
IFITM4P, ZNF514, CYSRT1, CYP4F60P, AJM1, GIGYF2, UGT2A3P7, MTSS2, GGTLC4P, RP11-392O18.2, AC004066.2, ZNF839, CTD-3222D19.2, RP11-1360M22.2, PEX14, ZNF484, TMEM240, MTRNR2L5, RPL17P49, ATP6V1G1P2, MS4A2, MTND4LP3, CRAT, ASIP, C17orf107,
DPYSL5, OR6U2P, FAM231A, SNORC, UBE2CP2, CCN5, OR7E122P, OR13J1, RPL32P33, TMEM114, FAM231C, MTCO3P35, ZNF530, RNF2P1, TBC1D3P4, POPDC2, RPL12P3, RP11-459D20.1, ACTR3BP3, RP11-313H3.1, MTND5P13, VN1R38P, DEFA5, RP11-228G3.1, RP11-505K9.3,
MRPL50P1, GAS2L2, MTND5P9, RP11-507K13.4, ATP5F1AP8, RBPJP6, CYP2A7P1, ASCL4, RP11-701I24.1, LOC102723475, AHSP, PDCD5P1, SLC25A18P1, NAT16, HNRNPA1P45, MTCO3P43, OR2G2, POLR3DP1, OR56B3P, TRBV7-6, CLIC6, TBC1D29P, RP11-81A1.8, RP11-274B18.3, AC074367.1,
FOXE3, AC073869.2, ZNF526, RP11-25H11.1, P2RY4, MAGEA7P, RP11-344E13.1, RP11-259G18.3, RAP1GAP, NDUFA5P12, SKAP1, LAIR2, MAFK, ILDR1, HMGN2P17, PCNAP4, LMO7DN, RP11-281P11.1, RP11-763B22.11, GDI1, RP11-12N13.1, FBXO39, RP11-289A15.1, ACTR1A, STRIP1,
TRAPPC2P2, PCDHB8, FGF16, ATP8B1, RNF112, RD3, RPS12P15, ACTMAP, AF238378.7, APOBEC3F, RP11-180P8.4, LINC02210, SNX18P10, RP11-197B12.1, TTLL1, THA1P, ZBTB45, HAPLN3, USP17L3, RPL7P39, CSF1, AC079112.1, AC004754.3, HMGB1P37, MESP1,
FGF6, SIDT2, ATE1, RP11-144M17.1, CCDC169-SOHLH2, HAUS5, C19orf47, MED15, RP11-533K11.1, KCNIP3, PLEKHH2, RBM12, PCDHGB7, STK25P1, GIPC3, RP11-368N21.1, NRN1L, OR52P2P, POU4F2, MTATP6P26, UQCRHL, SMARCD3, DTHD1, DIO1, RP11-126O22.10,
PITPNM3, ZNF354A, TEX35, RP11-328C8.2, UPF3AP1, LRRC41, RP11-958N24.2, RASL10A, VAX1, FXYD6, KRTAP13-2, PAICSP2, CCNB1IP1P2, ZNF345, GARIN1B, CTD-2649C14.1, GPR42, RP11-810K23.6, RP11-355K23B.1, SERPINA13P, CTSLP2, MTND3P1, ZFAND2B, EGFL8, DCST1,
PLGRKT, RP11-75A9.3, RNF113A, IGSF22, PTGER3, ZNF707, MORF4L1P4, KB-1269D1.8, LIPT2, STPG3, SLC23A1, AC007163.1, ISM2, RP11-632C17__A.1, UAP1L1, RP11-438E8.2, ATP6V0CP1, RP11-345F18.1, MTCO1P6, BRD9, NHLRC3, TXNRD2, CDH19, MTCYBP29, RP11-529J17.3,
HLX, GGTLC5P, KCNE1, HPS6, AC013429.4, AC008069.2, CEBPD, BAGE2, RAD51L3-RFFL, RP11-630D6.1, USP25, RP11-181C21.4, GRM2, RP11-640B6.1, TMUB1, FAM110D, AC073464.4, SLC25A38P1, AC006987.4, AC007238.1, ZNF276, DNAJB2, CTD-2302E22.5, HSPB1, IFIT1P1,
ALAS2, AC073387.2, TXNL4B, MARK2P15, RP11-1137G4.4, ADAM11, RP11-126O22.3, F8A2, KCND1, ABCD1, IGLV5-48, ABCG4, KRT125P, SLIT3, FLT3LG, AC090954.5, RP11-60C6.5, TIMM29, CHST12, MCF2L2, XPO7, PARP10, TRBV30, TATDN3, ITGA7,
GSTP1P1, ZNF79, ISG15, STRC, RP11-384B12.2, SLC2A11, RP1-319M7.2, ADRB2, ZFPM2, TRGV5P, REM2, PRORSD1P, PPP2R2D, HSPE1P19, RP11-420K14.9, RP11-670N15.2, RP11-231N9.1, OR9G1, PHB1P12, RP11-193E15.4, FLRT1, XAGE3, PIGBOS1, SLC16A13, HCN4

Transcription factor: CEBPE (CCAAT enhancer binding protein epsilon)
